Organism: Homo sapiens
Source: Harmonizome dataset Hub Proteins Protein-Protein Interactions
Set type: hub protein
Association: protein-hub protein associations from aggregated protein-protein interaction data
Measurement: association by data aggregation

Genes (60):
RAB1A, SERINC5, FA2H, DNAJB9, SELENOK, GAS1, FURIN, ANKLE1, BAIAP2, PDIA6, GNPDA1, GPT2, TGFBR2, CBR1, FAT1, GPHA2, SELENOI, RPN2, KIF23, SEC61A1, ARF1, LSP1, FTH1, RNF144A, ARF3,
ARL1, SLC31A2, EXOC7, ALG6, NSG1, ATP6V0D1, MCHR1, PCSK2, RIMS1, SEC24B, CDIPT, SNX4, WIPI2, SNX3, DUSP12, ERGIC2, SSH1, TCIRG1, GOT1, UBE2G2, ALG11, CNDP2, MSMO1, GPX2, STARD7,
SLC25A19, SACM1L, NDC1, RABIF, PROKR1, REEP5, HSD17B7, ORM2, WBP1, KCNH7

Set: PEX2
peroxisomal biogenesis factor 2. This gene encodes an integral peroxisomal membrane protein required for peroxisome biogenesis. The protein is thought to be involved in peroxisomal matrix protein import. Mutations in this gene result in one form of Zellweger syndrome and infantile Refsum disease. Alternative splicing results in multiple transcript variants encoding the same protein. [provided by RefSeq, Jul 2008] (NCBI Entrez Gene Database, 5828)
Link: http://www.ncbi.nlm.nih.gov/gene/5828
